Cytoplasmic translation elongation factors (TLNF-CEF)
Drosophila melanogaster, FlyBase gene groups

Identifier: FBgg0000574
Parent terms: subgroup of Cytoplasmic translation factors (TLNF-C)

Members (8):
eEF5, eEF1gamma, eEFSec, eEF1beta, eEF2, eEF1alpha1, eEF1delta, eEF1alpha2
